Set: 16109776-TableS1
Species: Homo sapiens
Database: Harmonizome dataset GeneSigDB Published Gene Signatures
Study: PMID:16109776
Link: http://genesigdb.org/genesigdb/signaturedetail.jsp?signatureId=16109776-TableS1
Set type: PubMedID
Association: gene-PubMedID associations by PubMedID of publication reporting gene signature
Measurement: association by data aggregation

Genes (434):
PHKA2, NFKB2, JAG1, CCL1, RPS6KA2, JUP, LILRA3, IGF2R, PELI1, NAMPT, PDGFD, GCH1, CD300C, HLA-DPB1, BCL2A1, CHI3L1, TRPM4, KCNE5, PDE4B, ACSL1, PRDM2, S100P, EMP1, NFKBIA, DPEP2,
CHKA, LGALS3BP, TRIB2, SORL1, SOD2, H2BC8, SCO2, IL6, GNG7, SLC16A3, CACNA2D2, PXDN, RHAG, QPRT, UGCG, P2RX5, SMC4, SCRN1, CD7, PLXND1, IFI16, SLC2A6, PBX3, TYMP, TRAF5,
LGALS2, G0S2, H3C10, MXRA7, HIP1, IFI44, TNF, RUNX1, TSPOAP1, MEIS1, CD19, CAST, SCCPDH, WASF1, B4GALT6, HGF, ADIPOR1, IFITM1, RAMP1, ARHGEF12, BLNK, NIBAN1, CD163, SERPINF1, SYNGR1,
MARCKS, SMCO4, TRIB1, MN1, HOXB3, PTAFR, TLR4, CCL23, MAN1A1, FGFR1, RETN, MST1, PALM2AKAP2, NBL1, CD14, NINJ1, CCL20, LHFPL2, ADISSP, ITM2A, C1QA, CD34, PTGIR, TOX, SPINK2,
HLA-DQA2, PROM1, ENDOD1, CCL3L1, MLLT3, HCAR3, GPM6B, ITGA6, RASGRP3, HOPX, PTGER4, CTSG, MPO, TGFBI, GYPC, FTO, APOBEC3A, CD2, DEPTOR, MMP9, HOMER3, PLAUR, TNFAIP3, CCR2, FOXO1,
MAFB, GATM, SNURF, HNMT, FBP1, ATP9A, STAP1, CYP2E1, AGTPBP1, CARD9, CEACAM6, S100A6, IFI44L, DHRS3, VPREB1, MYH11, EGFL7, EZR, HBG2, SPARC, TRGC2, LAMP5, KCNJ2, CAVIN1, AIM2,
WARS1, CAT, CD86, LTBP1, ZHX2, CD38, CLIP3, SNCA, DEFB1, H3C4, CX3CR1, MDFIC, FCGR2C, ISG20, ABHD2, PIEZO2, SERPINA1, ADGRE1, H2BC21, CTSD, THSD7A, ALDH2, FGF13, XAGE1B, POU4F1,
SCPEP1, NT5E, KCNK5, RUNX3, LILRA6, TKTL1, ST18, LILRA1, SORT1, AK4P3, TMEM158, ADCY3, PCDHGC5, KRT1, CTSL, SELENOP, IRX5, PDE3B, SSBP2, LILRA5, FAM171A1, NPR3, CLEC5A, NRXN2, ADCY2,
FCN1, SERPINB2, MMP2, VNN2, BPI, CD200, ARHGEF17, ARHGAP22, TBXAS1, DACH1, NAMPTP1, DCHS1, PHLDA1, CLDN15, MPL, PRKCD, MSLN, TACSTD2, FCGR3B, NCAM1, PTPRM, ZAP70, TFPI, HLA-DQA1, CPVL,
SERPING1, CD69, VCAN, PLA2G4A, LCN2, EHD3, TNFSF10, PRKAR2B, CCND2, CSGALNACT1, TTC27, ABLIM1, H2BC4, TNFRSF21, CXCL3, FOXC1, MEF2A, PF4, FCMR, TREM1, LMO4, GNAI1, HPGD, ROBO1, BAIAP3,
IFI30, PAM, C5AR1, TNFAIP2, LMNA, FPR1, EVL, HOXA6, C3AR1, SERPINE2, HLA-DPA1, PALM, GALC, CLEC10A, CD1C, LAPTM4B, CCR1, FGR, DPYSL2, DLK1, SCHIP1, CYP1B1, PRKD3, TCN1, FGL2,
CEACAM4, CAMK1, BASP1, TRBC2, RBPMS, EREG, SECTM1, TSPAN7, HPGDS, SLC38A1, CD36, YPEL1, GGT1, GATA3, CAV1, HOXA10, H1-2, HSPG2, STS, C2CD2, TCIRG1, TM6SF1, PTPRCAP, PMAIP1, CFB,
CSF3R, HOXA5, RHOBTB3, TGFB1I1, DSE, OTULINL, KIT, CD3D, C1QB, LAMC1, CHST15, GPSM2, ABCC4, LILRB2, MX1, CCL4, HOXA7, TMEM176A, GSN, ASS1, MTMR11, RAP2A, AKR1C2, COL4A5, MEG3,
PRTN3, SIDT1, SPRY1, SMPDL3A, BCL6, RRAGD, CD48, TSPAN13, FLNB, EFCAB13, PPP1R16B, HCK, BEX3, ETS2, LILRB1, SPIB, HSPB1, SPTBN1, SMAGP, GNS, CYTL1, FHL1, GPA33, IER3, CXCL10,
CLU, SNX10, PILRA, MS4A3, PRODH, ARAP2, HOXB2, PRAME, FZD6, CASP1, PLEK, BAALC, CST7, ELANE, ANXA8, TMEM176B, THBS1, SNCAIP, CIITA, BPGM, ITM2C, LPAR6, TPSAB1, EPS8, ERG,
AQP9, DMXL2, APP, CXCL2, RHEX, TMEM204, MVP, TMOD1, LRP3, VNN1, FCER1A, SLC15A3, IL1B, MECOM, PTX3, NEDD4, RUNX1T1, GMPR, CIAO3, MREG, STK32B, HMOX1, H2AC19, LDLRAD4, RGS1,
MEF2C, PPBP, IL5RA, HOXB5, EPB41L3, F2RL1, GDF15, ALAS2, ABCB1, VLDLR, POLE, TCF3, TRIM16L, PLS1, MCTP1, HK3, HOXB6, HOXA4, ICAM4, H1-0, MEST, GJA1, FZD2, BANK1, NCF1,
OPTN, SPON1, DNTT, TRH, LTF, IGFBP7, SAT1, VEGFA, SH3BP4
